mmu-miR-7678-5p
Mus musculus, DIANA-TarBase v9

Targets supported by HITS-CLIP (1):
- Hsd17b12 (hydroxysteroid (17-beta) dehydrogenase 12)
